# PMC10851565__F3

Organism: Homo sapiens
Source: Harmonizome dataset PFOCR Pathway Figure Associations 2024
Set type: pathway
Association: protein-pathway associations extracted from figures in published literature
Measurement: association by literature curation

Autophagy’s dual-edge effect on NF-KB and PI resistance (Pathway Figure Optical Character Recognition, )

Genes (16):
ATG12, ATM, CYLD, ICAM1, IRAK1, IRAK4, MYD88, OTULIN, REL, RELB, SYK, TAB2, TAB3, TRADD, ULK1, VCAM1

Study: PMC10851565
Link: https://pfocr.wikipathways.org/figures/PMC10851565__F3.html
